Notch signaling pathway
Homo sapiens, miEAA, KEGG mature

microRNAs (902):
hsa-miR-340-5p, hsa-miR-5692b, hsa-miR-181b-5p, hsa-miR-655-3p, hsa-miR-6832-3p, hsa-miR-1250-3p, hsa-let-7a-5p, hsa-miR-4428, hsa-miR-504-3p, hsa-miR-1245a, hsa-miR-34a-3p, hsa-miR-374b-5p, hsa-miR-4790-3p, hsa-miR-4480, hsa-miR-329-3p, hsa-miR-874-3p, hsa-miR-339-3p, hsa-miR-1225-3p, hsa-miR-924, hsa-miR-520e-3p, hsa-miR-7151-5p, hsa-miR-4500, hsa-miR-4699-5p, hsa-miR-3681-5p, hsa-miR-433-3p,
hsa-miR-3942-3p, hsa-miR-152-3p, hsa-miR-5193, hsa-miR-6840-3p, hsa-miR-642a-5p, hsa-miR-4430, hsa-miR-6833-5p, hsa-miR-183-5p, hsa-miR-374a-5p, hsa-miR-6849-3p, hsa-miR-4724-5p, hsa-miR-4533, hsa-miR-1200, hsa-miR-1272, hsa-miR-1247-5p, hsa-miR-143-3p, hsa-miR-6891-5p, hsa-miR-6835-5p, hsa-miR-7160-5p, hsa-miR-191-5p, hsa-miR-6793-3p, hsa-miR-17-5p, hsa-miR-6742-3p, hsa-miR-4471, hsa-miR-135b-3p,
hsa-miR-197-3p, hsa-miR-6769a-5p, hsa-miR-320c, hsa-miR-5006-3p, hsa-miR-6750-5p, hsa-miR-376c-5p, hsa-miR-6885-5p, hsa-miR-6780b-5p, hsa-miR-218-5p, hsa-miR-326, hsa-miR-296-3p, hsa-miR-3616-3p, hsa-miR-2467-5p, hsa-miR-4722-5p, hsa-miR-3689d, hsa-miR-4423-3p, hsa-miR-320d, hsa-miR-574-5p, hsa-miR-6849-5p, hsa-miR-4469, hsa-miR-3163, hsa-miR-767-3p, hsa-miR-668-5p, hsa-miR-4258, hsa-miR-181d-5p,
hsa-miR-4768-5p, hsa-miR-6870-5p, hsa-miR-3135b, hsa-miR-3689a-3p, hsa-miR-6511a-5p, hsa-miR-6885-3p, hsa-miR-324-3p, hsa-miR-3150b-3p, hsa-miR-3622a-5p, hsa-miR-4768-3p, hsa-miR-505-3p, hsa-miR-325, hsa-miR-4311, hsa-miR-4673, hsa-miR-1301-3p, hsa-miR-92b-3p, hsa-miR-671-5p, hsa-miR-4679, hsa-miR-4742-5p, hsa-miR-3663-3p, hsa-miR-4285, hsa-miR-4693-5p, hsa-miR-6842-3p, hsa-miR-4296, hsa-miR-4424,
hsa-miR-548d-3p, hsa-miR-494-3p, hsa-miR-758-3p, hsa-miR-3688-3p, hsa-miR-302e, hsa-miR-6888-3p, hsa-miR-6856-3p, hsa-miR-148a-3p, hsa-miR-515-5p, hsa-miR-4505, hsa-miR-6734-5p, hsa-miR-7150, hsa-miR-4418, hsa-miR-1273h-5p, hsa-miR-3198, hsa-miR-30e-5p, hsa-miR-4763-3p, hsa-miR-3975, hsa-miR-940, hsa-miR-372-3p, hsa-miR-31-5p, hsa-miR-146b-3p, hsa-miR-4728-5p, hsa-miR-3923, hsa-miR-3680-3p,
hsa-miR-1247-3p, hsa-miR-410-3p, hsa-miR-96-5p, hsa-miR-541-3p, hsa-miR-6795-5p, hsa-miR-3173-3p, hsa-miR-192-5p, hsa-miR-6892-3p, hsa-miR-5696, hsa-miR-548ae-3p, hsa-miR-29b-3p, hsa-miR-499b-3p, hsa-miR-4467, hsa-miR-576-3p, hsa-miR-378a-3p, hsa-miR-23b-3p, hsa-miR-1277-3p, hsa-miR-4536-5p, hsa-miR-3121-5p, hsa-miR-10b-5p, hsa-miR-92a-2-5p, hsa-miR-203a-5p, hsa-miR-3606-3p, hsa-miR-6511b-5p, hsa-miR-670-5p,
hsa-miR-4326, hsa-miR-6895-3p, hsa-miR-1208, hsa-miR-4496, hsa-miR-6833-3p, hsa-miR-331-3p, hsa-miR-196a-3p, hsa-miR-4753-3p, hsa-miR-4295, hsa-miR-155-5p, hsa-miR-449c-5p, hsa-miR-1276, hsa-miR-877-3p, hsa-miR-4760-5p, hsa-miR-452-5p, hsa-miR-6788-5p, hsa-miR-4433b-3p, hsa-miR-593-3p, hsa-miR-454-5p, hsa-let-7c-3p, hsa-miR-6133, hsa-miR-6768-5p, hsa-miR-371b-3p, hsa-miR-1255b-2-3p, hsa-miR-29b-1-5p,
hsa-miR-145-5p, hsa-miR-4689, hsa-miR-2467-3p, hsa-miR-5196-3p, hsa-miR-5681b, hsa-miR-5189-3p, hsa-miR-4802-5p, hsa-miR-6883-5p, hsa-miR-3120-5p, hsa-miR-4539, hsa-miR-4729, hsa-miR-1252-3p, hsa-miR-4684-5p, hsa-miR-6843-3p, hsa-miR-127-5p, hsa-miR-1297, hsa-miR-4318, hsa-miR-548g-5p, hsa-miR-3941, hsa-miR-30b-5p, hsa-miR-520h, hsa-miR-376b-5p, hsa-miR-4676-3p, hsa-miR-6867-5p, hsa-miR-5590-3p,
hsa-miR-6848-3p, hsa-miR-33a-3p, hsa-miR-3691-5p, hsa-miR-32-5p, hsa-miR-4316, hsa-miR-4436b-3p, hsa-miR-555, hsa-miR-7856-5p, hsa-miR-199b-5p, hsa-miR-509-3-5p, hsa-miR-4739, hsa-miR-4289, hsa-miR-4699-3p, hsa-miR-205-5p, hsa-miR-130a-3p, hsa-miR-6757-5p, hsa-miR-6756-3p, hsa-miR-6830-3p, hsa-miR-5002-3p, hsa-miR-761, hsa-miR-4756-3p, hsa-miR-5011-5p, hsa-miR-548am-3p, hsa-miR-3197, hsa-miR-548k,
hsa-miR-4786-5p, hsa-miR-539-3p, hsa-miR-665, hsa-miR-4322, hsa-miR-6748-3p, hsa-miR-6732-3p, hsa-miR-6770-5p, hsa-miR-5680, hsa-miR-375-3p, hsa-miR-30c-5p, hsa-miR-657, hsa-miR-6132, hsa-miR-485-5p, hsa-miR-6813-5p, hsa-miR-5697, hsa-miR-5195-3p, hsa-miR-660-3p, hsa-miR-26a-5p, hsa-miR-4468, hsa-miR-3714, hsa-miR-3622a-3p, hsa-miR-3124-3p, hsa-miR-143-5p, hsa-miR-1-3p, hsa-miR-4450,
hsa-miR-939-3p, hsa-miR-125b-5p, hsa-miR-3190-3p, hsa-miR-4503, hsa-miR-1185-1-3p, hsa-miR-3202, hsa-miR-490-3p, hsa-miR-548aj-5p, hsa-miR-455-3p, hsa-miR-140-5p, hsa-miR-5583-5p, hsa-miR-520g-3p, hsa-miR-6771-5p, hsa-miR-598-3p, hsa-miR-892a, hsa-miR-6504-5p, hsa-miR-3184-5p, hsa-miR-510-5p, hsa-miR-571, hsa-miR-664a-3p, hsa-miR-6814-5p, hsa-miR-1911-3p, hsa-miR-6769b-5p, hsa-miR-186-5p, hsa-miR-199a-5p,
hsa-miR-4310, hsa-let-7f-2-3p, hsa-miR-548c-3p, hsa-miR-6516-5p, hsa-miR-454-3p, hsa-miR-302c-3p, hsa-miR-1470, hsa-miR-520d-3p, hsa-miR-320b, hsa-miR-302f, hsa-miR-4778-3p, hsa-miR-5003-3p, hsa-miR-16-1-3p, hsa-miR-3667-3p, hsa-miR-4284, hsa-miR-206, hsa-miR-4758-5p, hsa-miR-767-5p, hsa-miR-4755-5p, hsa-miR-4635, hsa-miR-922, hsa-miR-132-3p, hsa-miR-6746-5p, hsa-miR-4251, hsa-miR-7109-5p,
hsa-miR-3691-3p, hsa-miR-2682-5p, hsa-miR-7976, hsa-miR-1296-3p, hsa-miR-3652, hsa-miR-548b-3p, hsa-miR-6882-5p, hsa-miR-510-3p, hsa-miR-513a-5p, hsa-miR-603, hsa-miR-532-5p, hsa-miR-195-5p, hsa-miR-144-3p, hsa-miR-5685, hsa-miR-548j-3p, hsa-miR-450b-5p, hsa-miR-4765, hsa-miR-1915-3p, hsa-miR-549a-3p, hsa-miR-4472, hsa-miR-3678-3p, hsa-miR-1343-5p, hsa-miR-4429, hsa-miR-4510, hsa-miR-1307-3p,
hsa-miR-3178, hsa-miR-1178-3p, hsa-miR-1238-5p, hsa-miR-6507-3p, hsa-miR-149-5p, hsa-miR-20b-5p, hsa-miR-519a-3p, hsa-miR-3655, hsa-miR-219a-1-3p, hsa-miR-32-3p, hsa-miR-137-3p, hsa-miR-651-3p, hsa-miR-6836-5p, hsa-miR-93-5p, hsa-miR-153-5p, hsa-miR-1248, hsa-miR-335-3p, hsa-miR-3688-5p, hsa-miR-423-5p, hsa-miR-4743-5p, hsa-miR-938, hsa-miR-6878-5p, hsa-miR-7112-3p, hsa-miR-1207-5p, hsa-miR-491-5p,
hsa-miR-30d-5p, hsa-miR-6515-3p, hsa-miR-5701, hsa-miR-6749-3p, hsa-miR-302a-3p, hsa-miR-149-3p, hsa-miR-5684, hsa-miR-6880-3p, hsa-miR-19a-3p, hsa-miR-106b-5p, hsa-let-7b-5p, hsa-miR-4639-3p, hsa-miR-302d-3p, hsa-miR-4793-5p, hsa-miR-101-3p, hsa-miR-214-5p, hsa-miR-520c-3p, hsa-miR-3158-5p, hsa-miR-19b-3p, hsa-miR-4274, hsa-miR-4736, hsa-miR-5698, hsa-miR-6785-5p, hsa-miR-30c-2-3p, hsa-miR-1184,
hsa-miR-200b-3p, hsa-miR-6798-5p, hsa-miR-449a, hsa-miR-4514, hsa-miR-8079, hsa-miR-548g-3p, hsa-miR-548ah-3p, hsa-miR-92a-3p, hsa-miR-564, hsa-miR-4485-5p, hsa-miR-4447, hsa-miR-4723-3p, hsa-miR-1228-3p, hsa-miR-548aq-3p, hsa-miR-650, hsa-miR-548o-3p, hsa-miR-208b-5p, hsa-miR-6736-3p, hsa-miR-4446-5p, hsa-miR-6808-5p, hsa-miR-3622b-3p, hsa-miR-545-3p, hsa-miR-4692, hsa-miR-369-3p, hsa-miR-7113-3p,
hsa-miR-6079, hsa-miR-133a-3p, hsa-miR-6809-3p, hsa-miR-3942-5p, hsa-miR-3605-3p, hsa-miR-204-5p, hsa-miR-548h-3p, hsa-miR-18a-5p, hsa-miR-24-3p, hsa-miR-124-3p, hsa-miR-483-5p, hsa-miR-7847-3p, hsa-miR-3619-5p, hsa-miR-9-5p, hsa-miR-30e-3p, hsa-miR-4707-5p, hsa-miR-10b-3p, hsa-miR-507, hsa-miR-155-3p, hsa-miR-6838-5p, hsa-miR-630, hsa-miR-18a-3p, hsa-miR-4644, hsa-miR-6760-3p, hsa-miR-139-5p,
hsa-miR-2355-3p, hsa-miR-4309, hsa-miR-7108-3p, hsa-miR-3612, hsa-miR-30d-3p, hsa-miR-501-5p, hsa-miR-34b-3p, hsa-miR-367-3p, hsa-miR-146a-5p, hsa-miR-98-5p, hsa-miR-6721-5p, hsa-miR-4653-3p, hsa-miR-2277-5p, hsa-miR-4752, hsa-miR-4504, hsa-miR-129-2-3p, hsa-miR-30b-3p, hsa-miR-4436b-5p, hsa-miR-128-3p, hsa-miR-1264, hsa-miR-6811-5p, hsa-let-7i-5p, hsa-miR-5088-3p, hsa-miR-1303, hsa-miR-200c-3p,
hsa-miR-6130, hsa-miR-548ac, hsa-miR-301b-3p, hsa-miR-6888-5p, hsa-miR-339-5p, hsa-miR-106a-5p, hsa-miR-619-3p, hsa-miR-6799-5p, hsa-miR-3127-3p, hsa-miR-6125, hsa-miR-6808-3p, hsa-miR-497-5p, hsa-miR-6873-5p, hsa-miR-6733-3p, hsa-miR-4690-3p, hsa-miR-423-3p, hsa-miR-1249-5p, hsa-miR-6830-5p, hsa-miR-8059, hsa-miR-6879-5p, hsa-miR-7843-5p, hsa-miR-4452, hsa-miR-4641, hsa-miR-21-5p, hsa-miR-539-5p,
hsa-miR-526b-3p, hsa-miR-448, hsa-miR-377-5p, hsa-miR-29c-3p, hsa-miR-6841-5p, hsa-miR-3120-3p, hsa-miR-5692c, hsa-miR-328-5p, hsa-miR-1236-3p, hsa-miR-196b-5p, hsa-miR-499a-3p, hsa-miR-6722-5p, hsa-miR-3689c, hsa-miR-524-5p, hsa-miR-429, hsa-miR-181c-5p, hsa-miR-183-3p, hsa-miR-6510-5p, hsa-miR-4652-3p, hsa-miR-628-3p, hsa-miR-6855-5p, hsa-miR-10a-5p, hsa-miR-1271-5p, hsa-miR-6857-5p, hsa-miR-6769b-3p,
hsa-miR-6074, hsa-miR-1203, hsa-miR-3129-3p, hsa-miR-6887-5p, hsa-miR-627-3p, hsa-miR-2681-5p, hsa-miR-4632-5p, hsa-miR-6862-5p, hsa-miR-5585-3p, hsa-miR-130b-3p, hsa-miR-6085, hsa-miR-2276-5p, hsa-miR-1251-5p, hsa-miR-1185-2-3p, hsa-miR-1290, hsa-miR-4302, hsa-miR-557, hsa-miR-629-3p, hsa-miR-5009-3p, hsa-miR-4755-3p, hsa-miR-194-5p, hsa-miR-4458, hsa-miR-488-3p, hsa-miR-4698, hsa-miR-586,
hsa-miR-548bb-3p, hsa-miR-135b-5p, hsa-miR-15b-5p, hsa-miR-627-5p, hsa-miR-648, hsa-miR-520b-3p, hsa-miR-519e-5p, hsa-miR-122-5p, hsa-miR-4756-5p, hsa-miR-493-5p, hsa-miR-542-3p, hsa-miR-6129, hsa-miR-6858-5p, hsa-miR-6716-5p, hsa-miR-6737-5p, hsa-miR-644a, hsa-miR-2110, hsa-miR-136-3p, hsa-let-7f-5p, hsa-miR-4517, hsa-miR-6734-3p, hsa-miR-4726-3p, hsa-miR-125a-5p, hsa-miR-548x-5p, hsa-miR-939-5p,
hsa-miR-6799-3p, hsa-miR-6081, hsa-miR-6819-5p, hsa-miR-7111-5p, hsa-miR-3188, hsa-miR-5000-5p, hsa-miR-4743-3p, hsa-miR-802, hsa-miR-4747-5p, hsa-miR-338-5p, hsa-miR-5580-5p, hsa-miR-601, hsa-miR-6728-3p, hsa-miR-4667-3p, hsa-miR-6792-5p, hsa-miR-6819-3p, hsa-miR-4716-3p, hsa-miR-520a-3p, hsa-miR-519c-3p, hsa-miR-320a-3p, hsa-miR-607, hsa-miR-6807-5p, hsa-miR-4478, hsa-miR-222-3p, hsa-miR-6513-3p,
hsa-miR-1910-5p, hsa-miR-3064-5p, hsa-miR-5100, hsa-miR-211-5p, hsa-miR-202-3p, hsa-miR-8485, hsa-miR-6512-5p, hsa-miR-129-5p, hsa-miR-2276-3p, hsa-miR-6165, hsa-miR-4706, hsa-miR-25-3p, hsa-miR-541-5p, hsa-miR-4695-3p, hsa-miR-6758-3p, hsa-miR-6127, hsa-miR-6838-3p, hsa-miR-6794-3p, hsa-miR-7854-3p, hsa-miR-5586-3p, hsa-miR-4774-5p, hsa-miR-185-5p, hsa-miR-342-3p, hsa-miR-6780a-5p, hsa-miR-5579-3p,
hsa-miR-148b-3p, hsa-miR-1913, hsa-miR-655-5p, hsa-miR-34a-5p, hsa-miR-4749-3p, hsa-miR-615-3p, hsa-miR-8056, hsa-miR-6735-5p, hsa-miR-6729-3p, hsa-miR-6873-3p, hsa-miR-4291, hsa-let-7a-2-3p, hsa-miR-3613-3p, hsa-miR-4530, hsa-miR-6077, hsa-miR-3192-5p, hsa-miR-1914-3p, hsa-miR-4691-5p, hsa-miR-6877-3p, hsa-miR-6779-5p, hsa-miR-5003-5p, hsa-miR-544b, hsa-miR-4279, hsa-miR-3689b-3p, hsa-miR-664b-3p,
hsa-miR-4481, hsa-miR-150-5p, hsa-miR-3609, hsa-miR-1827, hsa-miR-590-3p, hsa-miR-3943, hsa-miR-623, hsa-miR-6715b-5p, hsa-miR-4797-3p, hsa-miR-373-3p, hsa-miR-23c, hsa-miR-6758-5p, hsa-miR-5572, hsa-miR-769-5p, hsa-miR-126-5p, hsa-miR-30a-3p, hsa-miR-552-3p, hsa-miR-4772-3p, hsa-miR-1266-5p, hsa-miR-140-3p, hsa-miR-3666, hsa-miR-744-5p, hsa-miR-196a-5p, hsa-miR-6851-5p, hsa-miR-130a-5p,
hsa-miR-6797-5p, hsa-miR-4796-3p, hsa-miR-3064-3p, hsa-miR-6771-3p, hsa-let-7d-5p, hsa-miR-6499-3p, hsa-miR-625-5p, hsa-miR-8083, hsa-miR-30c-1-3p, hsa-miR-301a-3p, hsa-miR-3133, hsa-miR-100-5p, hsa-miR-142-3p, hsa-miR-4265, hsa-miR-6847-5p, hsa-miR-3170, hsa-miR-1910-3p, hsa-miR-4324, hsa-miR-3140-3p, hsa-miR-4738-5p, hsa-miR-6741-3p, hsa-miR-93-3p, hsa-miR-449b-5p, hsa-miR-4268, hsa-miR-6738-5p,
hsa-miR-302b-3p, hsa-miR-130b-5p, hsa-miR-676-3p, hsa-miR-6715b-3p, hsa-miR-193b-5p, hsa-miR-6884-5p, hsa-miR-135a-5p, hsa-miR-3973, hsa-miR-7515, hsa-miR-562, hsa-let-7g-3p, hsa-miR-362-3p, hsa-miR-6871-5p, hsa-miR-374c-5p, hsa-miR-6866-3p, hsa-miR-7106-5p, hsa-miR-5197-5p, hsa-miR-5194, hsa-miR-7-5p, hsa-miR-4474-3p, hsa-miR-6818-5p, hsa-miR-574-3p, hsa-miR-6086, hsa-miR-6858-3p, hsa-miR-335-5p,
hsa-miR-512-3p, hsa-miR-4443, hsa-miR-424-5p, hsa-miR-208a-5p, hsa-miR-548au-3p, hsa-miR-6720-5p, hsa-miR-4645-5p, hsa-miR-765, hsa-miR-2355-5p, hsa-miR-188-5p, hsa-miR-214-3p, hsa-miR-6760-5p, hsa-miR-519b-3p, hsa-miR-5196-5p, hsa-miR-4795-3p, hsa-miR-517-5p, hsa-miR-548f-5p, hsa-let-7g-5p, hsa-miR-6739-5p, hsa-miR-4795-5p, hsa-miR-6827-5p, hsa-miR-766-3p, hsa-miR-548av-3p, hsa-miR-6822-5p, hsa-miR-4282,
hsa-miR-3119, hsa-miR-193b-3p, hsa-miR-1206, hsa-miR-6731-3p, hsa-miR-519d-5p, hsa-miR-16-5p, hsa-miR-5010-3p, hsa-miR-141-5p, hsa-miR-4715-3p, hsa-miR-509-5p, hsa-miR-8054, hsa-miR-5692a, hsa-miR-361-3p, hsa-miR-4262, hsa-miR-1305, hsa-miR-382-5p, hsa-miR-4703-5p, hsa-miR-6512-3p, hsa-miR-92a-1-5p, hsa-miR-4252, hsa-miR-455-5p, hsa-miR-4784, hsa-miR-3919, hsa-miR-6731-5p, hsa-miR-331-5p,
hsa-miR-30a-5p, hsa-miR-182-5p, hsa-miR-6765-3p, hsa-miR-519d-3p, hsa-miR-221-3p, hsa-miR-4313, hsa-miR-891a-3p, hsa-miR-6812-5p, hsa-miR-1237-3p, hsa-miR-3622b-5p, hsa-miR-6883-3p, hsa-miR-6783-5p, hsa-miR-210-5p, hsa-miR-6826-3p, hsa-miR-4745-5p, hsa-miR-4264, hsa-miR-181a-5p, hsa-miR-192-3p, hsa-miR-4678, hsa-miR-452-3p, hsa-miR-4793-3p, hsa-miR-4672, hsa-miR-4257, hsa-miR-7154-5p, hsa-miR-4312,
hsa-miR-4328, hsa-miR-4711-5p, hsa-miR-26b-5p, hsa-miR-103a-3p, hsa-miR-4708-3p, hsa-miR-7155-3p, hsa-let-7e-5p, hsa-miR-548z, hsa-miR-4776-3p, hsa-miR-6755-5p, hsa-miR-1277-5p, hsa-miR-6783-3p, hsa-miR-4269, hsa-miR-1286, hsa-miR-579-3p, hsa-miR-1253, hsa-miR-6764-5p, hsa-miR-3173-5p, hsa-miR-5695, hsa-miR-6809-5p, hsa-miR-4477b, hsa-miR-302c-5p, hsa-miR-935, hsa-miR-5787, hsa-miR-4518,
hsa-miR-6715a-3p, hsa-miR-4271, hsa-miR-618, hsa-miR-6722-3p, hsa-miR-2113, hsa-miR-23a-3p, hsa-miR-4733-5p, hsa-miR-6740-5p, hsa-miR-595, hsa-miR-141-3p, hsa-miR-5092, hsa-miR-7162-3p, hsa-miR-548av-5p, hsa-miR-1343-3p, hsa-miR-25-5p, hsa-miR-4649-3p, hsa-miR-381-5p, hsa-miR-6815-3p, hsa-miR-3665, hsa-miR-363-3p, hsa-miR-4738-3p, hsa-miR-654-5p, hsa-miR-4723-5p, hsa-miR-6787-3p, hsa-miR-107,
hsa-miR-892c-3p, hsa-miR-1179, hsa-miR-125a-3p, hsa-miR-6893-5p, hsa-miR-6856-5p, hsa-miR-17-3p, hsa-miR-885-3p, hsa-miR-142-5p, hsa-miR-3167, hsa-miR-190a-3p, hsa-miR-498-5p, hsa-miR-4465, hsa-miR-7855-5p, hsa-miR-6806-5p, hsa-miR-136-5p, hsa-miR-4709-5p, hsa-miR-512-5p, hsa-miR-4677-3p, hsa-miR-6794-5p, hsa-miR-34b-5p, hsa-miR-27a-3p, hsa-miR-6818-3p, hsa-miR-7703, hsa-miR-215-5p, hsa-miR-3682-3p,
hsa-miR-6868-3p, hsa-miR-34c-5p, hsa-miR-370-5p, hsa-miR-491-3p, hsa-miR-4306, hsa-miR-6761-3p, hsa-miR-27b-3p, hsa-miR-548p, hsa-miR-20a-5p, hsa-miR-129-1-3p, hsa-miR-3937, hsa-miR-1260b, hsa-miR-9-3p, hsa-let-7c-5p, hsa-miR-345-3p, hsa-miR-1909-3p, hsa-miR-1294, hsa-miR-7157-5p, hsa-miR-658, hsa-miR-6852-5p, hsa-miR-561-3p, hsa-miR-4710, hsa-miR-1323, hsa-miR-15a-5p, hsa-miR-548ah-5p,
hsa-miR-1304-3p, hsa-miR-649, hsa-miR-296-5p, hsa-miR-3183, hsa-miR-876-5p, hsa-miR-8061, hsa-miR-3143, hsa-miR-4253, hsa-miR-8085, hsa-miR-338-3p, hsa-miR-942-5p, hsa-miR-1321, hsa-miR-624-3p, hsa-miR-6875-3p, hsa-miR-485-3p, hsa-miR-4725-3p, hsa-miR-484, hsa-miR-543, hsa-miR-6792-3p, hsa-miR-548x-3p, hsa-miR-8063, hsa-miR-8060, hsa-miR-3929, hsa-miR-4638-5p, hsa-miR-4681,
hsa-miR-8076, hsa-miR-548aj-3p
